GO term: aromatic amino acid metabolic process
Species: Candida parapsilosis CDC317
Database: Gene Ontology annotations
Description: The chemical reactions and pathways involving aromatic amino acid family, amino acids with aromatic ring (phenylalanine, tyrosine, tryptophan).
Identifier: GO:0009072
Synonyms: aromatic amino acid family metabolic process; aromatic amino acid family metabolism
Parent terms: is a amino acid metabolic process; is a carboxylic acid metabolic process
Child terms with annotated genes: aromatic amino acid biosynthetic process (4); aromatic amino acid catabolic process (2)
Aspect: biological process
Evidence codes: IEA electronic annotation

Genes annotated directly (1):
- CPAR2_104630 (uncharacterized protein): acts upstream of or within, IEA

Further genes annotated to more specific terms (6):
- ARO1 (Aro1p)
- ARO3 (3-deoxy-7-phosphoheptulonate synthase)
- ARO4 (3-deoxy-7-phosphoheptulonate synthase)
- ARO7 (chorismate mutase)
- CPAR2_100040 (dioxygenase)
- CPAR2_207220 (kynureninase)
